Organism: Homo sapiens
Source: ChEA3 tissue library, retina
Content: genes co-expressed with the factor in samples of this tissue

Co-expressed genes (300):
WSB1, GOLGA6L4, RAB11FIP1P1, RPL23AP81, CH17-258A22.4, CCP110, RBM41, HNRNPA3, PAFAH1B1, SPIN4, MSL1, CARD8, NCBP3, SS18L1, ZNF154, SYNRG, GOLGA6L9, ZNF137P, ZNF738, PAXBP1, SRSF11, RBM25, SCML2P2, ZNF558, ZNF550,
ZNF565, MBTD1, RP11-242D8.2, CBX1, RP11-266L9.6, NUDT21, ZNF397, SETD5, MTND6P21, ZNF711, ZNF266, CRYZL1, HNRNPH3, ZNF551, CEP95, DPY19L3, SMAD4, AC006449.1, AC006449.2, OGT, C21orf91, NPEPPS, POLG2, TIAL1, ZNF45,
MTCYBP21, TP53BP1, RP11-258C19.4, DYNC1LI2, PHF6, TTC3, ZNF160, ZNF841, NPIPA7, PRPF38B, ZNF260, SPRY3, FNBP4, ZNF182, RP11-835E18.4, ZMAT1, IGLV5-52, KIAA0753, SH3GLB1, TMEM170A, UBXN7, ADNP, IREB2, SLC25A36, DDX5,
ZNF682, GOLGA8B, SMIM17, TMSB4XP6, ZNF417, STX16-NPEPL1, ZCCHC18, ZRANB2, MAT2A, SRSF6, SETD6, THOC1, ZNF146, POLI, RGL4, LUC7L3, MYSM1, RFX7, RPAIN, MYEF2, ZNF69, ZNF286A, HNRNPA2B1, FBXW2, ZNF781,
RANP4, UBE2Q2P2, RBM39, ZNF587, ARL2-SNX15, HNRNPD, YPEL1, TARDBP, UBTD2, ZIC3, LL0XNC01-116E7.1, DDX17, MARCHF6, ZNF708, ZFP30, LL22NC03-80A10.6, UPF3A, SPAG9, RAB28P5, WDR26, CCNI, ZNF83, NREP, SMARCE1, ZC2HC1A,
NUDT11, RPL7AP10, ZNF664, AHSA2P, TRA2A, CD24, DDX39B, EIF4G2, FUS, FAM217B, RBMX, INTS6L, TTLL9, TCAF1, ZNF235, AC084219.2, HNRNPDL, ZNF507, ZNF528, TRAPPC13P1, SRSF10, ZNF234, ERI2, RNPC3, ZNF607,
PCDH19, ZC3H7A, RP11-521C10.1, RP11-927P21.5, ZFP90, SPIN3, ZNF559-ZNF177, RTF1, LRCH2, VN1R83P, FNBP1L, CELF1, RBFOX2, RAB2B, SFPQ, VN1R108P, FBXO11, KHDRBS1, ZNF207, MTATP6P26, ZNF833P, ZNF532, IPO5P1, DNMT3B, BNIP3P9,
MIB1, PNISR, SON, HP1BP3, GOLGA8A, IFT80, H2BW2, UBXN2B, CTC-325H20.7, WDR82, GABPA, CDRT4, MIS12, WASF1, RP11-182J1.14, ZNF778, JADE3, RP5-981L23.2, CASC3, FAM76B, SPIN1, NSD3, PRPF39, KIAA0408, RP11-115N12.1,
PIGL, SIRT1, BRWD3, RUFY2, RNF138, HMGXB4, ZNF887P, RNF24, RP11-141C7.3, CWC25, AC006486.9, RP11-342A23.1, CAPRIN2, AC005517.3, DNAAF9, DACH2, ZSCAN29, PAK2, GSK3B, USP48, ZNF461, ZNF404, ZNF20, ARMCX4, ZNF699,
RP11-15H20.8, RP11-420K14.3, ZNF776, LRRC37B, ARK2C, VASH2, GTF2IP4, ZNF227, RNFT1, NFATC2IP, RRN3P1, EEF1A1, OGA, USP32P3, SRSF1, FAM13B, LIPI, ZNF285BP, SCML2, GOLGA6L5P, RELCH, LTN1, RP11-242D8.3, HEATR6, TMSB15B,
DCAF7, SUPT20H, TSLIG3B, MAP4K4, LL0XNC01-116E7.5, PARD6G, CASP2, RBM26, MSANTD3-TMEFF1, ZNF491, ZNF117, CNOT6, ZNF443, SESTD1, ZNF334, SREK1, DCX, DYNC1I2, ZNF827, SRRM2, SSH2, CCDC82, AF011889.5, GDPD1, ZNF610,
NONO, TUBE1, AADAT, RP1-290F12.3, PNN, CCNL1, TEX21P, ZNF567, TIA1, ELP2, ZNF280C, PPP4R1L, RBBP6, PGM2L1, ANKDD1A, LUC7L, ATP7A, RP11-420K14.6, ZIK1, PRKAB2, CCAR1, TMX3, HNRNPH1, DMTF1, MTCL2

Transcription factor: ZNF846 (zinc finger protein 846)
